Cell type: Schwann cell, Skin
Species: Mus musculus
Database: CellMarker 2.0
Cell Ontology: CL:0002573
Papers: Single-cell analysis reveals fibroblast heterogeneity and myeloid-derived adipocyte progenitors in murine skin wounds. Nature communications 2019 (PMID 30737373)
Tissue: Skin
Condition: normal

Marker genes (5):
- Dbi (diazepam binding inhibitor): experiment (PMID 30737373)
- Cadm4 (cell adhesion molecule 4): experiment (PMID 30737373)
- Itih5 (inter-alpha-trypsin inhibitor, heavy chain 5): experiment (PMID 30737373)
- Gpm6b (glycoprotein m6b): experiment (PMID 30737373)
- Plp1 (proteolipid protein (myelin) 1): experiment (PMID 30737373)
